Organism: Homo sapiens
Source: Gene Ontology annotations
Aspect: biological process
Evidence codes: IDA direct assay; ISS sequence or structural similarity

Genes annotated directly (2):
- ZFP36 (ZFP36 zinc finger CCCH-type): involved in, IDA PMID:11279239
- ZFP36L1 (ZFP36 like 1 zinc finger CCCH-type): involved in, ISS

Further genes annotated to more specific terms (6):
CNOT4, DCP1A, DCP1B, EDC3, EDC4, PNRC2

GO term: nuclear-transcribed mRNA catabolic process, deadenylation-independent decay
A pathway of degradation of nuclear-transcribed mRNAs that proceeds through a series of steps that is independent of deadenylation, but requires decapping followed by transcript decay, and that can regulate mRNA stability.
Identifier: GO:0031086
Synonyms: deadenylation-independent mRNA decay; deadenylylation-independent mRNA decay; mRNA breakdown, deadenylation-independent decay; mRNA catabolic process, deadenylation-independent; mRNA catabolic process, deadenylylation-independent; mRNA catabolism, deadenylation-independent
Parent terms: is a nuclear-transcribed mRNA catabolic process
Child terms with annotated genes: deadenylation-independent decapping of nuclear-transcribed mRNA (6)
